Organism: Homo sapiens
Source: Enrichr library Rummagene kinases
Set type: gene sets mined from supplementary tables of open-access papers
Resource: https://rummagene.com/

Genes (102):
- CTLA4 (cytotoxic T-lymphocyte associated protein 4)
- EPAS1 (endothelial PAS domain protein 1)
- ERF (ETS2 repressor factor)
- EGFL7 (EGF like domain multiple 7)
- CSF1R (colony stimulating factor 1 receptor)
- ETV1 (ETS variant transcription factor 1)
- CRKL (CRK like proto-oncogene, adaptor protein)
- CREBBP (CREB binding lysine acetyltransferase)
- EPHA5 (EPH receptor A5)
- CTNNB1 (catenin beta 1)
- CRLF2 (cytokine receptor like factor 2)
- DICER1 (dicer 1, ribonuclease III)
- E2F3 (E2F transcription factor 3)
- FGFR1 (fibroblast growth factor receptor 1)
- EPCAM (epithelial cell adhesion molecule)
- FGF10 (fibroblast growth factor 10)
- FBXW7 (F-box and WD repeat domain containing 7)
- FLT3 (fms related receptor tyrosine kinase 3)
- EIF1AY (eukaryotic translation initiation factor 1A Y-linked)
- ETV6 (ETS variant transcription factor 6)
- FGF6 (fibroblast growth factor 6)
- EGF (epidermal growth factor)
- CTNNA1 (catenin alpha 1)
- EIF4E (eukaryotic translation initiation factor 4E)
- ERCC4 (ERCC excision repair 4, endonuclease catalytic subunit)
- FGFR4 (fibroblast growth factor receptor 4)
- FH (fumarate hydratase)
- DAXX (death domain associated protein)
- FANCL (FA complementation group L)
- FANCE (FA complementation group E)
- CXCR4 (C-X-C motif chemokine receptor 4)
- FGF4 (fibroblast growth factor 4)
- FANCM (FA complementation group M)
- DDB2 (damage specific DNA binding protein 2)
- EZH2 (enhancer of zeste 2 polycomb repressive complex 2 subunit)
- ERG (ETS transcription factor ERG)
- EPHB1 (EPH receptor B1)
- CHEK2 (checkpoint kinase 2)
- DNMT3B (DNA methyltransferase 3 beta)
- ERBB4 (erb-b2 receptor tyrosine kinase 4)
- CSF3R (colony stimulating factor 3 receptor)
- EPHA7 (EPH receptor A7)
- FGF14 (fibroblast growth factor 14)
- DIS3L2 (DIS3 like 3'-5' exoribonuclease 2)
- CSDE1 (cold shock domain containing E1)
- EXT1 (exostosin glycosyltransferase 1)
- ABRAXAS1 (abraxas 1, BRCA1 A complex subunit)
- FLT4 (fms related receptor tyrosine kinase 4)
- DROSHA (drosha ribonuclease III)
- ERCC5 (ERCC excision repair 5, endonuclease)
- FANCG (FA complementation group G)
- EXT2 (exostosin glycosyltransferase 2)
- EZH1 (enhancer of zeste 1 polycomb repressive complex 2 subunit)
- ERCC3 (ERCC excision repair 3, TFIIH core complex helicase subunit)
- DUSP4 (dual specificity phosphatase 4)
- ERCC1 (ERCC excision repair 1, endonuclease non-catalytic subunit)
- EED (embryonic ectoderm development)
- DNAJB1 (DnaJ heat shock protein family (Hsp40) member B1)
- FANCC (FA complementation group C)
- FGF3 (fibroblast growth factor 3)
- CTCF (CCCTC-binding factor)
- DIS3 (DIS3 exosome endoribonuclease and 3'-5' exoribonuclease)
- ERBB2 (erb-b2 receptor tyrosine kinase 2)
- E2F1 (E2F transcription factor 1)
- FANCB (FA complementation group B)
- CCNQ (cyclin Q)
- CYLD (CYLD lysine 63 deubiquitinase)
- DNMT3A (DNA methyltransferase 3 alpha)
- EGFR (epidermal growth factor receptor)
- EIF1AX (eukaryotic translation initiation factor 1A X-linked)
- EIF4A2 (eukaryotic translation initiation factor 4A2)
- TENT5C (terminal nucleotidyltransferase 5C)
- FANCF (FA complementation group F)
- FGF19 (fibroblast growth factor 19)
- ELF3 (E74 like ETS transcription factor 3)
- FANCD2 (FA complementation group D2)
- DDR2 (discoidin domain receptor tyrosine kinase 2)
- FLT1 (fms related receptor tyrosine kinase 1)
- CIC (capicua transcriptional repressor)
- ERCC2 (ERCC excision repair 2, TFIIH core complex helicase subunit)
- FOLR2 (folate receptor beta)
- DNMT1 (DNA methyltransferase 1)
- FANCI (FA complementation group I)
- FGF23 (fibroblast growth factor 23)
- CUL3 (cullin 3)
- DCUN1D1 (defective in cullin neddylation 1 domain containing 1)
- FOLR3 (folate receptor gamma)
- CYSLTR2 (cysteinyl leukotriene receptor 2)
- EWSR1 (EWS RNA binding protein 1)
- FAT1 (FAT atypical cadherin 1)
- DOT1L (DOT1 like histone lysine methyltransferase)
- ERBB3 (erb-b2 receptor tyrosine kinase 3)
- FAT4 (FAT atypical cadherin 4)
- ERRFI1 (ERBB receptor feedback inhibitor 1)
- FGFR3 (fibroblast growth factor receptor 3)
- FAS (Fas cell surface death receptor)
- EP300 (EP300 lysine acetyltransferase)
- EPHA3 (EPH receptor A3)
- FLCN (folliculin)
- FANCA (FA complementation group A)
- FGFR2 (fibroblast growth factor receptor 2)
- ESR1 (estrogen receptor 1)

Set: PMC9936149-Table 1.docx-0-CHEK1 CHEK1
Study: PMC9936149
